# CMG complex

Organism: Homo sapiens
Source: Harmonizome dataset GO Cellular Component Annotations 2023
Set type: cellular component
Association: gene-cellular component associations from curated gene annotations
Measurement: association by literature curation

A protein complex that contains the GINS complex, Cdc45p, and the heterohexameric MCM complex, and that is involved in unwinding DNA during replication. (Gene Ontology, GO_0071162)

Genes (11):
- CDC45 (cell division cycle 45)
- GINS1 (GINS complex subunit 1)
- GINS2 (GINS complex subunit 2)
- GINS3 (GINS complex subunit 3)
- GINS4 (GINS complex subunit 4)
- MCM2 (minichromosome maintenance complex component 2)
- MCM3 (minichromosome maintenance complex component 3)
- MCM4 (minichromosome maintenance complex component 4)
- MCM5 (minichromosome maintenance complex component 5)
- MCM6 (minichromosome maintenance complex component 6)
- MCM7 (minichromosome maintenance complex component 7)

Link: http://amigo.geneontology.org/amigo/term/GO:0071162
